# hsa05416 Viral myocarditis

Organism: Homo sapiens
Source: miEAA, miRWalk Pathways mature

microRNAs (134):
hsa-miR-31-5p, hsa-miR-1256, hsa-miR-17-5p, hsa-miR-302a-3p, hsa-miR-877-3p, hsa-miR-221-3p, hsa-miR-744-5p, hsa-miR-92b-3p, hsa-let-7d, hsa-miR-324-3p, hsa-miR-20a-5p, hsa-miR-30c-5p, hsa-miR-152-3p, hsa-miR-34c-5p, hsa-miR-196a-5p, hsa-miR-324-5p, hsa-miR-484, hsa-miR-148a-3p, hsa-miR-99b-3p, hsa-miR-24-3p, hsa-miR-320a-3p, hsa-miR-331-3p, hsa-miR-520b-3p, hsa-miR-34b-3p, hsa-miR-122-5p,
hsa-miR-590-3p, hsa-miR-138-5p, hsa-miR-16-1-3p, hsa-let-7g, hsa-miR-652-3p, hsa-miR-132-3p, hsa-miR-29a-3p, hsa-miR-361-5p, hsa-miR-296-3p, hsa-miR-101-3p, hsa-miR-335-5p, hsa-miR-365a-3p, hsa-miR-1307-3p, hsa-miR-192-5p, hsa-miR-124-3p, hsa-miR-3176, hsa-miR-338-3p, hsa-miR-877-5p, hsa-miR-203a-3p, hsa-miR-1180-3p, hsa-miR-194-5p, hsa-miR-15a-5p, hsa-miR-9-5p, hsa-miR-455-3p, hsa-let-7a-5p,
hsa-miR-374b-5p, hsa-miR-30c-2-3p, hsa-let-7i, hsa-miR-106b-3p, hsa-miR-1295a, hsa-miR-18a-3p, hsa-miR-103a-3p, hsa-miR-503-5p, hsa-miR-93-5p, hsa-let-7b, hsa-miR-769-3p, hsa-miR-326, hsa-miR-125b-5p, hsa-miR-1303, hsa-miR-197-3p, hsa-miR-98-5p, hsa-miR-1260b, hsa-miR-133a-3p, hsa-miR-149-5p, hsa-miR-23a-3p, hsa-miR-195-5p, hsa-miR-34a-5p, hsa-miR-15b-5p, hsa-let-7e-5p, hsa-miR-21-5p,
hsa-miR-421, hsa-miR-26b-5p, hsa-miR-215-5p, hsa-miR-96-5p, hsa-miR-505-3p, hsa-miR-10b-5p, hsa-miR-296-5p, hsa-miR-378a-3p, hsa-miR-1296-5p, hsa-miR-140-3p, hsa-miR-16-5p, hsa-miR-19a-3p, hsa-miR-26a-5p, hsa-miR-193b-3p, hsa-miR-106a-5p, hsa-miR-34b-5p, hsa-miR-486-5p, hsa-miR-128-3p, hsa-miR-186-5p, hsa-miR-222-3p, hsa-miR-17-3p, hsa-miR-375-3p, hsa-miR-99b-5p, hsa-miR-1229-3p, hsa-miR-151a-5p,
hsa-miR-424-5p, hsa-miR-155-5p, hsa-miR-644a, hsa-miR-100-5p, hsa-miR-320c, hsa-miR-92a-3p, hsa-miR-10a-5p, hsa-miR-615-3p, hsa-miR-148b-3p, hsa-miR-106b-5p, hsa-miR-142-3p, hsa-miR-199a-5p, hsa-miR-7-5p, hsa-miR-425-5p, hsa-miR-224-5p, hsa-miR-30a-5p, hsa-miR-1227-3p, hsa-let-7f-5p, hsa-miR-423-5p, hsa-miR-146a-5p, hsa-let-7c-5p, hsa-miR-302c-3p, hsa-miR-19b-1-5p, hsa-let-7b-5p, hsa-miR-449a,
hsa-miR-342-3p, hsa-miR-25-3p, hsa-miR-1226-3p, hsa-miR-93-3p, hsa-miR-30d-5p, hsa-miR-935, hsa-miR-1-3p, hsa-miR-423-3p, hsa-miR-183-5p
